Set: PMC2810662-gb-2009-10-11-r121-S6.XLSX-Sheet2-SMAD3 SMAD3
Species: Homo sapiens
Database: Enrichr library Rummagene transcription factors
Study: PMC2810662
Set type: gene sets mined from supplementary tables of open-access papers
Resource: https://rummagene.com/

Genes (14):
- SNAI3 (snail family transcriptional repressor 3)
- PRDM1 (PR/SET domain 1)
- HOXA13 (homeobox A13)
- STAT1 (signal transducer and activator of transcription 1)
- MAX (MYC associated transcriptional regulator X)
- NFATC2 (nuclear factor of activated T cells 2)
- IRF7 (interferon regulatory factor 7)
- IRF8 (interferon regulatory factor 8)
- RARG (retinoic acid receptor gamma)
- FOXD1 (forkhead box D1)
- KLF4 (KLF transcription factor 4)
- PPARG (peroxisome proliferator activated receptor gamma)
- RARA (retinoic acid receptor alpha)
- HOXA10 (homeobox A10)
